# gapdh

Organism: Homo sapiens
Source: Harmonizome dataset GeneRIF Biological Term Annotations
Set type: biological term
Association: gene-biological term associations from literature-supported statements describing functions of genes
Measurement: association by literature curation

glyceraldehyde-3-phosphate dehydrogenase. This gene encodes a member of the glyceraldehyde-3-phosphate dehydrogenase protein family. The encoded protein has been identified as a moonlighting protein based on its ability to perform mechanistically distinct functions. The product of this gene catalyzes an important energy-yielding step in carbohydrate metabolism, the reversible oxidative phosphorylation of glyceraldehyde-3-phosphate in the presence of inorganic phosphate and nicotinamide adenine dinucleotide (NAD). The encoded protein has additionally been identified to have uracil DNA glycosylase activity in the nucleus. Also, this protein contains a peptide that has antimicrobial activity against E. coli, P. aeruginosa, and C. albicans. Studies of a similar protein in mouse have assigned a variety of additional functions including nitrosylation of nuclear proteins, the regulation of mRNA stability, and acting as a transferrin receptor on the cell surface of macrophage. Many pseudogenes similar to this locus are present in the human genome. Alternative splicing results in multiple transcript variants. [provided by RefSeq, Nov 2014] (NCBI Entrez Gene Database, 2597)

Genes (45):
- GAPDH (glyceraldehyde-3-phosphate dehydrogenase)
- SIAH1 (siah E3 ubiquitin protein ligase 1)
- EDN1 (endothelin 1)
- PABPC1 (poly(A) binding protein cytoplasmic 1)
- HSPA4 (heat shock protein family A (Hsp70) member 4)
- NFKB1 (nuclear factor kappa B subunit 1)
- MUC3A (mucin 3A, cell surface associated)
- SIRT1 (sirtuin 1)
- CSF1 (colony stimulating factor 1)
- TNFSF10 (TNF superfamily member 10)
- GAPDHS (glyceraldehyde-3-phosphate dehydrogenase, spermatogenic)
- DDX5 (DEAD-box helicase 5)
- TERC (telomerase RNA component)
- ENO1 (enolase 1)
- CPEB1 (cytoplasmic polyadenylation element binding protein 1)
- HNRNPL (heterogeneous nuclear ribonucleoprotein L)
- RPL13A (ribosomal protein L13a)
- EEF1A1 (eukaryotic translation elongation factor 1 alpha 1)
- NONO (non-POU domain containing octamer binding)
- MZF1 (myeloid zinc finger 1)
- MIR644A (microRNA 644a)
- TPI1 (triosephosphate isomerase 1)
- UGT2B28 (UDP glucuronosyltransferase family 2 member B28)
- SP1 (Sp1 transcription factor)
- ANXA2 (annexin A2)
- VAPB (VAMP associated protein B and C)
- APP (amyloid beta precursor protein)
- CCN2 (cellular communication network factor 2)
- AIRE (autoimmune regulator)
- CDK1 (cyclin dependent kinase 1)
- APEX1 (apurinic/apyrimidinic endodeoxyribonuclease 1)
- CREBBP (CREB binding lysine acetyltransferase)
- TPPP (tubulin polymerization promoting protein)
- TGM2 (transglutaminase 2)
- FKBP6 (FKBP prolyl isomerase family member 6 (inactive))
- HTT (huntingtin)
- MUC5AC (mucin 5AC, oligomeric mucus/gel-forming)
- MST1 (macrophage stimulating 1)
- TP53 (tumor protein p53)
- HIF1A (hypoxia inducible factor 1 subunit alpha)
- AKT2 (AKT serine/threonine kinase 2)
- PRKAB1 (protein kinase AMP-activated non-catalytic subunit beta 1)
- SRSF1 (serine and arginine rich splicing factor 1)
- CRYAB (crystallin alpha B)
- UCHL1 (ubiquitin C-terminal hydrolase L1)
